Organism: Homo sapiens
Source: Harmonizome dataset Roadmap Epigenomics Histone Modification Site Profiles (part 2 of 3)
Set type: histone modification site profile
Association: gene-histone modification site profile associations by modification of histone near gene in cell or tissue
Measurement: histone DNA-binding by ChIP-seq

Genes, continued:
GPT2, GPX1, GPX3, GRAMD1C, GRAMD2A, GRB14, GRB2, GREB1L, GRHL1, GRHL3, GRIA1, GRID2, GRIN3A, GRIPAP1, GRK4, GRK5, GRM6, GRM8, GRN, GRP, GRPEL1, GRTP1, GRWD1, GSC, GSC2,
GSG1L, GSN, GSPT2, GSS, GSTA4, GSTCD, GSTM1, GSTM2, GSTM3, GSTM4, GSTO2, GSTP1, GTF2A1, GTF2B, GTF2E1, GTF2E2, GTF2H1, GTF2H2C, GTF2H2C_2, GTF2H3, GTF2H5, GTF3C6, GTPBP2, GTPBP4, GTPBP8,
GUCD1, GUCY1A2, GUF1, GUSBP2, GUSBP4, GUSBP5, GXYLT1, GYG1, H2AC11, H2AC15, H2AC17, H2AC20, H2AZ2, H2BC11, H2BC15, H2BC17, H2BC18, H2BC21, H2BC3, H2BC5, H4C1, H4C13, H4C14, H4C2, H4C8,
HAAO, HABP4, HACD2, HACD4, HACE1, HADHA, HADHB, HAGH, HAPSTR1, HAR1A, HARBI1, HARS1, HARS2, HAS2, HAT1, HAUS1, HAUS2, HAUS3, HAUS4, HAUS5, HAUS7, HAX1, HBA1, HCCS, HCG11,
HCG25, HCK, HCN1, HCN2, HCRTR1, HDAC1, HDAC11, HDAC6, HDAC8, HDAC9, HDGFL3, HDHD2, HDLBP, HDX, HEATR1, HEATR5A, HEATR5B, HEATR6, HEBP1, HEBP2, HECA, HECTD1, HECTD2, HECTD4, HECW1,
HELLS, HELQ, HELT, HELZ2, HENMT1, HEPN1, HERC1, HERC4, HERC5, HERC6, HERPUD1, HES2, HES4, HEYL, HFM1, HGF, HGSNAT, HHIPL1, HIBADH, HIGD2B, HIKESHI, HINFP, HINT2, HIPK2, HIPK3,
HIVEP3, HJURP, HLA-L, HLCS, HLF, HLX, HMBOX1, HMBS, HMCES, HMCN1, HMGB2, HMGCLL1, HMGXB3, HMMR, HMSD, HNMT, HNRNPA1, HNRNPA1L2, HNRNPA1P10, HNRNPA2B1, HNRNPD, HNRNPDL, HNRNPH2, HNRNPH3, HNRNPKP3,
HNRNPR, HNRNPUL2, HNRNPUL2-BSCL2, HOMER3, HOMEZ, HORMAD2, HOXA4, HOXD12, HOXD3, HOXD8, HOXD9, HP1BP3, HPD, HPGD, HPS5, HRAS, HRH2, HRK, HS2ST1, HS3ST1, HS3ST2, HS3ST3A1, HS3ST3B1, HS3ST4, HS6ST3,
HSCB, HSD17B14, HSD17B4, HSD3B7, HSDL1, HSDL2, HSP90B1, HSPA13, HSPA14, HSPA4, HSPA4L, HSPA6, HSPB6, HSPB8, HSPH1, HTATIP2, HTATSF1, HTR1E, HTR3A, HTR5A, HTR6, HTR7P1, HTRA1, HUS1, HVCN1,
HYCC1, HYCC2, HYDIN, HYI, HYKK, IARS1, IBTK, ICA1L, ICAM1, ICAM3, IDE, IDH2, IDH3A, IDH3B, IDH3G, IDI1, IDS, IDUA, IFFO2, IFI6, IFIH1, IFIT5, IFNGR1, IFNGR2, IFNLR1,
IFRD1, IFT122, IFT172, IFT20, IFT22, IFT25, IFT27, IFT52, IFT54, IFT56, IFT57, IFT70A, IFT70B, IFT74, IFT81, IFT88, IFTAP, IGF1R, IGF2BP1, IGF2BP2, IGF2BP3, IGF2R, IGFBP3, IGFBP6, IGFBPL1,
IGSF11, IGSF22, IK, IKBIP, IKZF2, IKZF4, IKZF5, IL10RA, IL10RB, IL15, IL17RA, IL1RAP, IL1RAPL2, IL27RA, IL4I1, IL6, IL6ST, IL7, ILDR1, ILDR2, ILF2, ILKAP, ILRUN, IMMP1L, IMMP2L,
IMPA1, IMPACT, INA, INAFM1, ING2, ING3, ING4, INHBE, INIP, INO80, INPP1, INPP4B, INPP5F, INPP5K, INSIG1, INSIG2, INSM1, INSYN2A, INTS1, INTS10, INTS11, INTS12, INTS2, INTS6, INTS8,
INTS9, INVS, IP6K1, IQCB1, IQCH, IQGAP2, IQSEC1, IQSEC3, IQUB, IRAG1-AS1, IRAK1BP1, IRAK2, IRAK3, IREB2, IRF2BP2, IRF8, IRF9, IRX3, ISCA1, ISCA2, ISG20L2, ISL1, ISM2, ISOC2, IST1,
ISY1, ISY1-RAB43, ITCH, ITFG2, ITGA1, ITGA5, ITGA8, ITGA9, ITGB1BP1, ITGB3BP, ITGB4, ITGB8, ITIH5, ITM2A, ITM2B, ITPA, ITPKC, ITPR1, ITSN2, IWS1, IZUMO2, JADE2, JAG2, JAGN1, JAK1,
JAK2, JAM3, JAZF1-AS1, JCAD, JHY, JMJD1C, JMJD6, JMJD7, JMJD7-PLA2G4B, JOSD2, JPH2, JPH4, JPT2, JRKL, JUN, JUNB, KANK1, KANK2, KANK4, KANSL1L, KARS1, KAT2B, KAT6A, KATNA1, KATNAL1,
KATNAL2, KATNB1, KBTBD11, KBTBD2, KBTBD3, KBTBD4, KBTBD6, KBTBD8, KCNA3, KCNA4, KCNA5, KCNB2, KCNC3, KCND2, KCNE3, KCNE5, KCNF1, KCNH1, KCNH6, KCNH8, KCNIP2, KCNIP3, KCNJ10, KCNJ11, KCNJ2,
KCNJ5, KCNJ8, KCNK12, KCNK13, KCNK17, KCNK3, KCNMA1, KCNMB4, KCNN2, KCNQ1, KCNQ3, KCNRG, KCNS3, KCNT1, KCNT2, KCNV1, KCTD11, KCTD12, KCTD17, KCTD2, KCTD20, KCTD21, KCTD5, KCTD7, KCTD9,
KDELR2, KDF1, KDM1B, KDM4D, KDM5B, KDM6A, KDM7A, KGD4, KHDRBS2, KHDRBS3, KHNYN, KIAA0040, KIAA0232, KIAA0319L, KIAA0513, KIAA0825, KIAA0930, KIAA1143, KIAA1191, KIAA1217, KIAA1328, KIAA1549, KIAA1586, KICS2, KIF11,
KIF13B, KIF15, KIF18A, KIF19, KIF1B, KIF20A, KIF20B, KIF21A, KIF23, KIF24, KIF26B, KIF27, KIF3B, KIF4A, KIF5B, KIF6, KIF9, KIFAP3, KIN, KIRREL2, KIRREL3-AS3, KIZ, KL, KLC1, KLC3,
KLC4, KLF11, KLF12, KLF13, KLF14, KLF15, KLF2, KLF3, KLHDC1, KLHDC10, KLHDC2, KLHDC7A, KLHDC9, KLHL14, KLHL18, KLHL20, KLHL22, KLHL26, KLHL32, KLHL33, KLHL35, KLHL4, KLHL42, KLHL5, KLHL8,
KLK10, KLK7, KLK8, KLLN, KMT2A, KMT2E, KMT5B, KMT5C, KPNA3, KPNA4, KPNB1, KPTN, KRABD3, KRABD4, KRCC1, KRIT1, KRT10-AS1, KRT18, KRT222, KRT7, KRT82, KSR2, KTN1, KTN1-AS1, KY,
L1CAM, L2HGDH, L3MBTL2, LACC1, LACTB, LACTB2, LAD1, LAMA1, LAMA2, LAMA3, LAMA4, LAMB1, LAMC1, LAMC2, LAMTOR3, LAMTOR5, LANCL1, LAP3, LARP1, LARP6, LBX2, LCMT1, LCN10, LCN15, LCOR,
LCORL, LCTL, LDAF1, LDAH, LDHC, LDLRAD3, LDLRAD4, LDLRAP1, LENG1, LENG9, LEO1, LETM1, LETM2, LETMD1, LGALS12, LGALSL, LGI2, LGI4, LGR5, LGR6, LHFPL1, LHFPL2, LHFPL5, LHX1, LIAT1,
LIF, LIG1, LIMS1, LIN9, LINC00111, LINC00115, LINC00229, LINC00235, LINC00240, LINC00265, LINC00310, LINC00339, LINC00467, LINC00471, LINC00472, LINC00473, LINC00482, LINC00485, LINC00526, LINC00574, LINC00612, LINC00652, LINC00862, LINC01011, LINC01465,
LINC01816, LINC02872, LINC02875, LINGO1, LINGO3, LINS1, LIPG, LIPT1, LLGL1, LLGL2, LLPH, LMAN1, LMBR1, LMBRD1, LMCD1, LMF2, LMNB2, LMTK2, LMX1B, LNPEP, LNPK, LOC100128164, LOC100128398, LOC100129518, LOC100129620,
LOC100130238, LOC100130451, LOC100130950, LOC100130987, LOC100131347, LOC100131691, LOC100132891, LOC100133091, LOC100192426, LOC100268168, LOC100270746, LOC100270804, LOC100287015, LOC100288069, LOC100288181, LOC100288842, LOC100288846, LOC100288974, LOC100289230, LOC100289361, LOC100289561, LOC100379224, LOC100505549, LOC100505715, LOC100506023,
LOC100506083, LOC100506207, LOC100506368, LOC100507053, LOC100507462, LOC100507501, LOC100507564, LOC100630918, LOC100630923, LOC145783, LOC150776, LOC155060, LOC200726, LOC257396, LOC283194, LOC283335, LOC283683, LOC283922, LOC284023, LOC284648, LOC285074, LOC285626, LOC286189, LOC339166, LOC339529,
LOC339803, LOC339874, LOC344967, LOC374443, LOC375196, LOC389033, LOC389705, LOC389765, LOC391322, LOC392232, LOC400927, LOC401052, LOC439994, LOC440173, LOC440461, LOC441242, LOC442497, LOC554206, LOC63930, LOC642846, LOC643201, LOC643387, LOC643770, LOC643923, LOC644145,
LOC644554, LOC644656, LOC645166, LOC645513, LOC646626, LOC646762, LOC646999, LOC654342, LOC727710, LOC728024, LOC728323, LOC728392, LOC728613, LOC728752, LOC729966, LOC81691, LOH12CR2, LONRF1, LOXL2, LPAR4, LPCAT1, LPCAT2, LPCAT4, LPIN1, LPIN3,
LPL, LPXN, LRAT, LRCH2, LRFN2, LRFN5, LRGUK, LRIG3, LRP10, LRP11, LRP12, LRP3, LRP6, LRPAP1, LRPPRC, LRRC1, LRRC10B, LRRC15, LRRC25, LRRC26, LRRC27, LRRC3, LRRC32, LRRC34, LRRC38,
LRRC40, LRRC41, LRRC46, LRRC49, LRRC57, LRRC73, LRRC8C, LRRC8C-DT, LRRC8D, LRRFIP1, LRRFIP2, LRRIQ1, LRRIQ3, LRRK1, LRRK2, LRTOMT, LRWD1, LSAMP, LSG1, LSM1, LSM11, LSM14A, LSM7, LSR, LTBP1,
LTBP2, LTN1, LUC7L2, LUZP1, LUZP2, LVRN, LXN, LY6H, LY75, LY75-CD302, LYPD6, LYPD6B, LYRM2, LYRM4, LYRM7, LYRM9, LYSET, LYSMD1, LYSMD2, LYSMD3, LYST, LZTR1, M1AP, MAB21L2, MACC1,
MACIR, MACO1, MACROD2, MAD2L1, MAD2L1BP, MAD2L2, MAFB, MAFF, MAGEH1, MAGEL2, MAGI2, MAGOH, MAGOHB, MAIP1, MAK, MAK16, MALT1, MAML1, MAMLD1, MAN1A1, MAN1A2, MAN2A2, MAN2B2, MAN2C1, MANBA,
MANEA, MANSC1, MAOB, MAP1A, MAP1LC3C, MAP2, MAP2K5, MAP2K6, MAP3K11, MAP3K12, MAP3K13, MAP3K14, MAP3K20, MAP3K3, MAP3K4, MAP3K5, MAP4K1, MAP4K3, MAP6, MAP6D1, MAP7D2, MAP9, MAPK11, MAPK12, MAPK8IP2,
MAPK8IP3, MAPKBP1, MAPRE3, MARCHF1, MARCHF10, MARCHF11, MARCHF2, MARCHF6, MARCKS, MARK1, MARK2, MARK3, MARK4, MAST2, MAST4, MASTL, MAT1A, MAT2A, MATCAP1, MATCAP2, MATK, MATN2, MAU2, MAVS, MAX,
MB, MB21D2, MBD3, MBD4, MBD5, MBIP, MBLAC1, MBNL2, MBOAT2, MBP, MBTD1, MCEE, MCF2L, MCF2L-AS1, MCFD2, MCHR2, MCM10, MCM4, MCM8, MCMBP, MCMDC2, MCOLN3, MCPH1, MCRS1, MCTP1,
MCTS1, MDH1, MDH1B, MDH2, MDK, MDP1, ME1, MECOM, MED10, MED11, MED12, MED13, MED13L, MED17, MED18, MED19, MED23, MED26, MED27, MED30, MED4, MED6, MED7, MED8, MEDAG,
MEF2B, MEGF11, MEGF6, MEIG1, MEIOB, MEIOC, MEIS3P1, MELK, MELTF, MELTF-AS1, MESP1, MESP2, MET, METAP1D, METAP2, METTL1, METTL14, METTL15, METTL17, METTL18, METTL21A, METTL22, METTL23, METTL25, METTL25B,
METTL27, METTL2B, METTL4, METTL5, METTL6, MFAP3, MFAP3L, MFN1, MFN2, MFSD1, MFSD2A, MFSD2B, MFSD6, MGA, MGAT2, MGAT3, MGAT4A, MGC16275, MGC2889, MGC72080, MGMT, MIB2, MICU1, MID1, MIEF2,
MIER1, MIF, MIGA1, MIGA2, MIIP, MIMS1, MINAR1, MINDY3, MINDY4, MIPEP, MIPOL1, MIR100HG, MIR10B, MIR1181, MIR1248, MIR1282, MIR135B, MIR142, MIR1470, MIR1538, MIR155HG, MIR181A2HG, MIR184, MIR1915HG, MIR193A,
MIR196A2, MIR203A, MIR203B, MIR205HG, MIR210HG, MIR219A2, MIR219B, MIR2682, MIR2861, MIR3153, MIR3184, MIR3185, MIR3190, MIR3191, MIR3193, MIR31HG, MIR345, MIR34C, MIR3615, MIR3621, MIR3652, MIR3655, MIR3656, MIR3659, MIR365A,
MIR3664, MIR3665, MIR3678, MIR3936HG, MIR3960, MIR423, MIR4281, MIR4311, MIR4429, MIR4449, MIR4453, MIR4453HG, MIR4460, MIR4469, MIR4470, MIR4479, MIR4482, MIR4488, MIR4523, MIR4530, MIR4540, MIR4634, MIR4665, MIR4666A, MIR4687,
MIR4707, MIR4708, MIR4729, MIR4754, MIR4767, MIR484, MIR545, MIR570, MIR574, MIR611, MIR615, MIR638, MIR639, MIR648, MIR658, MIR877, MIR885, MIR9-2, MIR933, MIRLET7I, MIS18A, MITD1, MITF, MIX23, MKI67,
MKNK1, MKS1, MLEC, MLH3, MLKL, MLLT3, MLPH, MLX, MMAA, MMAB, MMD, MME, MMGT1, MMP17, MMP19, MMP2, MMP24, MMP28, MMS22L, MMUT, MNMIP1, MNS1, MNX1, MOAP1, MOB1B,
MOB3A, MOB4, MOCS2, MON1B, MON2, MORN2, MOSPD1, MOSPD2, MOXD1, MPC1, MPC2, MPDU1, MPHOSPH10, MPHOSPH6, MPI, MPLKIP, MPND, MPP1, MPP4, MPPED1, MPST, MPV17, MPV17L2, MPZL2, MRE11,
MRGBP, MRGPRF, MRM2, MRM3, MRNIP, MROH8, MRPL1, MRPL13, MRPL15, MRPL18, MRPL19, MRPL2, MRPL23, MRPL24, MRPL27, MRPL30, MRPL32, MRPL35, MRPL37, MRPL39, MRPL4, MRPL41, MRPL44, MRPL45, MRPL47,
MRPL50, MRPL52, MRPL55, MRPL9, MRPS14, MRPS15, MRPS16, MRPS2, MRPS22, MRPS25, MRPS26, MRPS27, MRPS31, MRPS5, MRPS6, MRPS9, MRTFA, MRTFB, MSANTD4, MSH2, MSH3, MSL3, MSN, MSRA, MSRB3,
MST1, MSTO1, MSTO2P, MSX2P1, MT1H, MT1L, MT2A, MTA3, MTARC2, MTBP, MTCP1, MTERF1, MTERF2, MTERF4, MTF1, MTFR1, MTFR2, MTHFD1, MTHFD2L, MTHFR, MTHFS, MTHFSD, MTIF2, MTIF3, MTMR10,
MTMR12, MTMR14, MTMR2, MTMR7, MTNAP1, MTNR1B, MTOR, MTR, MTRES1, MTRF1, MTRF1L, MTRFR, MTRR, MTSS2, MTURN, MTX2, MTX3, MUC12, MUL1, MUTYH, MVB12A, MVB12B, MVD, MVK, MXD1,
MXD3, MXRA5, MYBBP1A, MYBL1, MYCBP, MYH10, MYH2, MYH7B, MYLK-AS1, MYO10, MYO1D, MYO1E, MYO5A, MYO9A, MYOCD, MYOD1, MYORG, MYRIP, MZF1, MZT1, MZT2A, N4BP2, N4BP2L1, NAA38, NAA50,
NAA60, NAALAD2, NAB1, NABP1, NACAD, NADK, NALCN, NALF1, NALF2, NAMPT, NANP, NANS, NAP1L2, NAP1L5, NAPRT, NAT10, NAT9, NBAS, NBEAL1, NBN, NBR1, NBR2, NCAPD2, NCAPG, NCAPG2,
NCAPH, NCAPH2, NCBP1, NCBP2, NCCRP1, NCK1, NCMAP, NCOA2, NCOA3, NCOA4, NCOA5, NCOA6, NCOA7, NCOR2, NCR1, NCS1, NCSTN, NDC80, NDE1, NDFIP2, NDOR1, NDP, NDRG2, NDUFA1, NDUFA10,
NDUFA11, NDUFA12, NDUFA13, NDUFA2, NDUFA9, NDUFAB1, NDUFAF1, NDUFAF2, NDUFAF6, NDUFB2, NDUFB3, NDUFB5, NDUFB6, NDUFB9, NDUFC1, NDUFS1, NDUFS3, NDUFS7, NDUFS8, NDUFV1, NDUFV3, NEBL, NECAB1, NECAP1, NECTIN3,
NEDD4, NEDD8, NEDD8-MDP1, NEFL, NEFM, NEIL3, NEK1, NEK11, NEK2, NEK9, NELFB, NELFCD, NEMF, NEO1, NETO2, NEU3, NEURL1, NEURL2, NEURL4, NEUROD4, NEUROG3, NEXMIF, NFASC, NFAT5, NFATC2,
NFATC3, NFE2, NFIC, NFKB1, NFKBIB, NFKBIZ, NFRKB, NFS1, NFU1, NFX1, NFYA, NFYB, NGDN, NGF, NGLY1, NHEJ1, NHERF1, NHLRC1, NHLRC2, NHSL1, NHSL1-AS1, NHSL2, NICOL1, NID1, NID2,
NIN, NINL, NIP7, NIPA1, NIPA2, NIPAL1, NIPBL, NIPSNAP3A, NIPSNAP3B, NIT2, NKAIN1, NKAIN2, NKAP, NKAPD1, NKD1, NKIRAS2, NKX6-2, NLE1, NLRP14, NMBR, NME1, NME1-NME2, NME5, NME7, NMNAT1,
NMT2, NMU, NMUR1, NOA1, NOAZFP, NOC2L, NOC3L, NOD1, NODAL, NOL11, NOL4, NOL6, NOL7, NOL8, NOL9, NOLC1, NOP14, NOP14-AS1, NOP16, NOP2, NOTCH2, NOVA2, NOXA1, NPAS1, NPB,
NPBWR1, NPC2, NPFFR1, NPHP1, NPHP4, NPHS2, NPL, NPM2, NPPB, NPRL3, NPTXR, NPY2R, NPY5R, NQO1, NR1D1, NR1H3, NR2C2, NR3C2, NRBP2, NRCAM, NRDE2, NRF1, NRG1, NRIP3, NRSN1,
NRXN2, NRXN3, NSL1, NSMCE1, NSMCE2, NSMCE3, NSUN2, NSUN3, NSUN5, NSUN7, NT5C3A, NT5DC2, NT5DC3, NTAQ1, NTHL1, NTMT1, NTMT2, NTNG2, NTPCR, NTRK3, NTS, NUB1, NUBP2, NUBPL, NUCB2,
NUCKS1, NUDCD1, NUDCD2, NUDT1, NUDT12, NUDT16, NUDT16L1, NUDT17, NUDT18, NUDT19, NUDT2, NUDT21, NUDT22, NUDT4, NUDT4B, NUDT6, NUDT8, NUDT9, NUF2, NUFIP1, NUMA1, NUP133, NUP188, NUP210, NUP214,
NUP54, NUP62, NUP62CL, NUP85, NUP88, NUP93, NUS1, NVL, NWD2, NXF1, NXN, NXPE3, NXPH2, OARD1, OAS3, OAT, OAZ3, OBI1, OBSL1, OCIAD1, OCIAD2, ODAD2, ODAD4, ODC1, ODF2L,
ODR4, OGG1, OLA1, OMA1, OPHN1, OPLAH, OPRD1, OPRK1, OR2L13, ORAI3, ORC1, ORC2, ORC3, ORC6, ORMDL1, OSBP, OSBP2, OSBPL1A, OSBPL2, OSBPL6, OSBPL7, OSBPL9, OSCP1, OSER1, OSGEPL1,
OSGIN1, OSR2, OST4, OSTC, OSTF1, OTOP1, OTUD1, OTUD4, OTUD6B, OTULINL, OXGR1, OXLD1, OXNAD1, OXSM, OXSR1, OXTR, P2RX2, P2RX5, P2RX5-TAX1BP3, P2RX7, P2RY6, P3H4, P4HA2, P4HA3, PA2G4,
PAAF1, PABIR1, PABIR2, PACRG, PACRGL, PACS1, PACS2, PACSIN2, PACSIN3, PAFAH2, PAG1, PAH, PAICS, PAK1IP1, PAK3, PAK4, PAK5, PALB2, PALD1, PALM2AKAP2, PALMD, PALS1, PALS2, PAM, PAMR1,
PAN3-AS1, PANK1, PANX2, PAOX, PAPLN, PAPOLB, PAPOLG, PAQR5, PAQR8, PAQR9, PARD3B, PARD6A, PARG, PARK7, PARP11, PARP16, PARP2, PARP3, PARP9, PARS2, PASK, PATL1, PAWR, PAX5, PAXBP1,
PAXBP1-AS1, PBDC1, PBK, PC, PCBP1-AS1, PCCA, PCDH7, PCDH8, PCDH9, PCDHA10, PCDHB1, PCDHB14, PCDHB15, PCDHGB4, PCDHGB6, PCED1A, PCGF5, PCIF1, PCK2, PCLO, PCNP, PCNX4, PCOLCE2, PCOTH, PCSK1,
PCSK1N, PCSK7, PCTP, PCYOX1L, PCYT1A, PCYT2, PDAP1, PDCD1, PDCD11, PDCD2, PDCD4, PDCD5, PDCD7, PDCL3, PDE1B, PDE1C, PDE3A, PDE5A, PDE6D, PDE7A, PDE8B, PDE9A, PDGFA, PDGFC, PDGFD,
PDHA1, PDHX, PDIA6, PDIK1L, PDK1, PDK4, PDLIM3, PDLIM4, PDLIM5, PDP1, PDS5B, PDSS2, PDZD9, PEAK1, PEAK3, PEG10, PELI1, PELI2, PELI3, PELO, PENK, PEPD, PER2, PES1, PET100,
PET117, PEX1, PEX10, PEX11A, PEX11B, PEX11G, PEX12, PEX13, PEX14, PEX26, PEX39, PEX5L, PEX7, PFDN1, PFDN5, PFKM, PFKP, PFN4, PGAM1, PGAM2, PGAM5, PGAP1, PGAP2, PGAP3, PGBD4,
PGCKA1, PGD, PGGHG, PGLS, PGM2, PGM2L1, PGM5, PGS1, PHAF1, PHAX, PHB1, PHF1, PHF10, PHF12, PHF14, PHF20L1, PHF21A, PHF5A, PHF7, PHIP, PHKA2, PHLDA2, PHOSPHO2, PHOSPHO2-KLHL23, PHOX2A,
PHOX2B, PHRF1, PHTF1, PHTF2, PHYHIPL, PI4KB, PIAS1, PIAS2, PIBF1, PICK1, PID1, PIGA, PIGB, PIGC, PIGF, PIGH, PIGK, PIGO, PIGP, PIGU, PIGV, PIGW, PIGX, PIGZ, PIH1D2,
PIK3CA, PIK3CD, PIK3R1, PIK3R2, PIK3R3, PIK3R4, PIKFYVE, PILRB, PIN4, PIP4K2A, PIP4P2, PIP5K1B, PIR, PITHD1, PITPNA, PITPNB, PITPNC1, PITRM1, PITX1, PITX3, PJA2, PKD1, PKD2, PKD2L2, PKDCC,
PKHD1L1, PKIB, PKN1, PKN2, PKN3, PKNOX2, PKP1, PLA2G12A, PLA2G15, PLA2G3, PLA2G4A, PLA2G4C, PLA2R1, PLAAT5, PLAC9, PLAG1, PLAGL1, PLAGL2, PLAUR, PLBD1, PLCB1, PLCB2, PLCG2, PLCL1, PLCL2,
PLD1, PLD3, PLEK2, PLEKHA1, PLEKHA3, PLEKHF2, PLEKHG1, PLEKHG3, PLEKHG5, PLEKHG6, PLEKHH2, PLEKHM1P1, PLEKHM3, PLEKHO2, PLIN2, PLIN5, PLK5, PLOD1, PLOD3, PLPBP, PLPP4, PLPP7, PLPPR1, PLPPR4, PLPPR5,
PLSCR4, PLXDC2, PLXNA3, PLXNC1, PMEL, PMF1, PMF1-BGLAP, PML, PMM1, PMM2, PMPCA, PMS2P1, PMS2P4, PMS2P5, PMVK, PNISR, PNMA2, PNMA8A, PNMA8B, PNO1, PNPLA4, PNPLA5, PNPO, PNRC2, POC1A,
PODNL1, POFUT1, POGK, POGLUT3, POGZ, POLA1, POLA2, POLDIP2, POLDIP3, POLE3, POLH, POLI, POLR1A, POLR1G, POLR1H, POLR2F, POLR2J4, POLR2K, POLR2M, POLR3C, POLR3F, POLRMT, POM121, POM121C, POMC,
POMGNT2, POMK, POMP, POMZP3, PON1, PON2, POP1, POP4, POPDC1, POPDC3, PORCN, POT1, POU3F4, POU4F3, POU6F1, PPARG, PPARGC1A, PPARGC1B, PPAT, PPCDC, PPCS, PPFIA2, PPFIBP2, PPHLN1, PPIB,
PPIC, PPID, PPIEL, PPIF, PPIH, PPIL6, PPM1F, PPM1L, PPME1, PPP1CC, PPP1R12A, PPP1R12C, PPP1R13B, PPP1R13L, PPP1R14C, PPP1R1A, PPP1R26, PPP1R3C, PPP1R3D, PPP1R42, PPP1R7, PPP2CA, PPP2R3B, PPP2R3C, PPP2R5A,
PPP2R5B, PPP3CA, PPP3CA-DT, PPP3CC, PPP3R1, PPP4R1, PPP4R1L, PPP4R3B, PPT1, PPWD1, PRAF2, PRC1, PRCC, PRDM1, PRDM11, PRDM14, PRDM15, PRDM2, PRDM4, PRDM5, PRDX4, PRDX5, PRDX6, PRELID1, PRELID2,
PRELID3A, PRELP, PREPL, PREX1, PREX2, PRICKLE1, PRICKLE2, PRIMPOL, PRKAA1, PRKAA2, PRKAB2, PRKACB, PRKAG1, PRKAG2, PRKAR1B, PRKAR2A, PRKAR2B, PRKCA, PRKCB, PRKCI, PRKCQ, PRKDC, PRKN, PRKRIP1, PRKX,
PRLHR, PRM3, PRMT2, PRMT5, PRMT7, PRMT9, PROK2, PRORP, PROSER2, PRPF38A, PRPF38B, PRPF4, PRPSAP1, PRPSAP2, PRR11, PRR13, PRR14, PRR15, PRR15L, PRR18, PRRG1, PRRG3, PRRG4, PRRT4, PRRX1,
PRRX2, PRSS12, PRSS22, PRSS35, PRTFDC1, PRTG, PRUNE2, PRXL2A, PRXL2B, PRXL2C, PSAT1, PSD3, PSIP1, PSMA2, PSMA3-AS1, PSMA4, PSMA5, PSMA6, PSMA8, PSMB1, PSMB7, PSMC3, PSMC3IP, PSMC4, PSMC5,
PSMC6, PSMD10, PSMD13, PSMD2, PSMD3, PSMD5, PSMD6, PSMD8, PSMD9, PSME3, PSME3IP1, PSMG1, PSORS1C2, PSPC1, PSPH, PSRC1, PTAFR, PTBP3, PTCD1, PTCD2, PTCD3, PTCH1, PTCH2, PTCHD1, PTCHD4,
PTDSS1, PTEN, PTER, PTF1A, PTGDR, PTGDS, PTGER3, PTGER4, PTGES, PTGES2, PTGES3, PTGFR, PTGIS, PTGS1, PTGS2, PTH2R, PTK2, PTMA, PTOV1, PTPA, PTPDC1, PTPMT1, PTPN1, PTPN11, PTPN12,
PTPN13, PTPN3, PTPN4, PTPN5, PTPN7, PTPRD, PTPRE, PTPRF, PTPRG, PTPRO, PTPRR, PTPRT, PTRHD1, PTTG1IP, PUDP, PUM3, PURG, PUS1, PUSL1, PWP1, PWWP2A, PXDN, PXK, PXT1, PXYLP1,
PYCR1, PYGB, PYGO1, PYROXD1, PYROXD2, QKI, QNG1, QPCT, QPRT, QRFPR, QRSL1, QSOX1, QSOX2, QTGAL, QTRT2, R3HCC1L, R3HDM1, RAB11A, RAB11FIP1, RAB11FIP2, RAB11FIP3, RAB11FIP5, RAB14, RAB15, RAB18

Gene set: H3K4me2_H9
